Gab1
Mus musculus, miEAA, miRTarBase mature

microRNAs (5):
mmu-miR-34b-5p, mmu-miR-883a-3p, mmu-miR-883b-3p, mmu-miR-871-5p, mmu-miR-149-5p
